Organism: Bos taurus
Source: Gene Ontology annotations
Aspect: molecular function
Evidence codes: IEA electronic annotation; ISS sequence or structural similarity

Genes annotated directly (1):
- NSDHL (NAD(P) dependent steroid dehydrogenase-like): enables, IEA; ISS

GO term: 3-beta-hydroxysteroid dehydrogenase [NAD(P)+]/C4-decarboxylase activity
Catalysis of the reaction: a 3-beta-hydroxysteroid-4-alpha-carboxylate + NADP+ = a 3-oxosteroid + CO2 + NADPH.
Identifier: GO:0000252
Synonyms: 3beta-hydroxy-4beta-methyl-5alpha-cholest-7-ene-4alpha-carboxylate:NAD(P)+ 3-oxidoreductase (decarboxylating); C-3 sterol dehydrogenase (C-4 sterol decarboxylase) activity
Parent terms: is a steroid dehydrogenase activity, acting on the CH-OH group of donors, NAD or NADP as acceptor
Child terms with annotated genes: 3-beta-hydroxysteroid dehydrogenase (NAD+)/C4-decarboxylase activity (1)
